intranuclear
Homo sapiens, Harmonizome dataset GeneRIF Biological Term Annotations

Set type: biological term
Association: gene-biological term associations from literature-supported statements describing functions of genes
Measurement: association by literature curation

Genes (77):
FMR1, SP3, ATR, APOB, NSF, GRM5, HNRNPA2B1, TP53, ACTA1, VAV1, MUC1, H2AX, FOXL2, HSP90AA1, TERT, KMT2E, FGF1, CTNNB1, TPR, NEDD8, GSK3B, NBR1, SQSTM1, ATN1, CDKN1B,
TGM1, UCK2, SUMO1, MBNL1, DNM1, PTK6, SP1, BRCA1, LPAR1, NUMA1, HTT, TGM3, NUCLEOLIN, ATRIP, LMNA, PTMA, RUNX1, UBE2I, PML, NFKB1, TNF, APBA1, STAT3, MAP1LC3A, FUS,
PABPN1, PLK1, SPP1, ACTB, DNAJB6, LRRK2, RIF1, HNRNPA1, KHDRBS1, AR, PXN, CTBP1, NRIP1, MYC, GRN, RUNX2, TGM2, PI3, NFKBIA, NUB1, POLB, RUNX1T1, LOC643387, TARDBP, MET,
BARD1, ATXN8
